Organism: Homo sapiens
Source: Probes & Drugs

Targets (10):
- STK17A (serine/threonine kinase 17a): biochemical pActivity 5.5
- AURKB (aurora kinase B): biochemical pActivity 5.3
- CLK4 (CDC like kinase 4): biochemical pActivity 5.5
- ROCK1 (Rho associated coiled-coil containing protein kinase 1): inhibitor; biochemical pActivity 4.62
- ROCK2 (Rho associated coiled-coil containing protein kinase 2): inhibitor; biochemical pActivity 6.98; drug target
- DYRK1A (dual specificity tyrosine phosphorylation regulated kinase 1A): biochemical pActivity 5.6
- STK3 (serine/threonine kinase 3): biochemical pActivity 5.6
- BLK (BLK proto-oncogene, Src family tyrosine kinase): biochemical pActivity 6.0
- CLK2 (CDC like kinase 2): biochemical pActivity 5.3
- CSNK2A1 (casein kinase 2 alpha 1): biochemical pActivity 7.0

Compound: belumosudil
